# protein dimerization activity

Organism: Dictyostelium discoideum
Source: Gene Ontology annotations
Aspect: molecular function
Evidence codes: IDA direct assay; IEA electronic annotation

The formation of a protein dimer, a macromolecular structure consists of two noncovalently associated identical or nonidentical subunits.

Genes annotated directly (2):
- DDB_G0273083 (Dyp-type peroxidase family protein): enables, IDA PMID:34200865
- DDB_G0273789 (Dyp-type peroxidase family protein): enables, IDA PMID:34200865

Genes annotated directly: enables, IEA (16):
- srfD (hypothetical protein)
- srfC (hypothetical protein)
- omt10 (O-methyltransferase family 2 protein)
- srfA (MADS-box transcription factor)
- rpb3 (RNA polymerase II core subunit)
- rpb11 (RNA polymerase II core subunit)
- omt9 (O-methyltransferase family 2 protein)
- aif (apoptosis inducing factor)
- dmtA (O-methyltransferase family 2 protein)
- omt4 (O-methyltransferase family 2 protein)
- srfB (hypothetical protein)
- omt12 (O-methyltransferase family 2 protein)
- ragC (Ras-related GTP-binding protein)
- rpc19 (hypothetical protein)
- E2F (transcription factor E2F/dimerisation partner family protein)
- rpa5 (RNA polymerase I subunit)

Further genes annotated to more specific terms (39):
- DDB_G0268506 (hypothetical protein)
- DDB_G0272740 (hypothetical protein)
- DDB_G0278587 (hypothetical protein)
- DDB_G0279179 (hypothetical protein)
- DDB_G0284275 (hypothetical protein)
- DDB_G0285489 (hypothetical protein)
- DDB_G0285493 (hypothetical protein)
- DDB_G0289993 (acyl-CoA oxidase)
- dr1 (hypothetical protein)
- drap1 (hypothetical protein)
- grpE (molecular chaperone)
- H2Av1 (histone H2A domain-containing protein)
- H2Av2 (histone H2A domain-containing protein)
- H2Av3 (histone H2A domain-containing protein)
- H2AX (histone H2A)
- H2AZ (histone H2A)
- H2Bv1 (histone H2B domain-containing protein)
- H2Bv2 (histone H2B domain-containing protein)
- H2Bv3 (histone H2B domain-containing protein)
- H3a (histone H3)
- H3b (histone H3)
- H3c (histone H3)
- H3v1 (histone H3 domain-containing protein)
- H3v2 (histone H3 domain-containing protein)
- H4a (histone H4)
- H4b (histone H4)
- hcpA (HP1-like protein)
- hcpB (HP1-like protein)
- nfyB (hypothetical protein)
- nfyC-1 (hypothetical protein)
- nfyC-2 (hypothetical protein)
- smc1 (structural maintenance of chromosome protein)
- smc3 (structural maintenance of chromosome protein)
- taf11 (TFIID subunit)
- taf12 (TFIID subunit)
- taf13 (TFIID subunit)
- taf6 (TATA-binding protein-associated-factor)
- taf9 (TFIID subunit)
- ybl1 (DNA polymerase epsilon p17 subunit 3)

Identifier: GO:0046983
Parent terms: is a protein binding
Child terms with annotated genes: protein homodimerization activity (2); protein heterodimerization activity (37)
